Disease: bowel dysfunction
Species: Xenopus laevis
Database: Alliance of Genome Resources disease annotations
Identifier: DOID:9779
Parent terms: is a intestinal disease
Child terms with annotated genes: Constipation (3)
Evidence codes: IEA electronic annotation

Associated genes (2):
- snca.L (synuclein alpha L homeolog): implicated via orthology, IEA based on SNCA (Hsa)
- snca.S (synuclein alpha S homeolog): implicated via orthology, IEA based on SNCA (Hsa)

Further genes annotated to more specific terms (3):
- cask.L (calcium/calmodulin-dependent serine protein kinase (MAGUK family) L homeolog)
- cask.S (calcium/calmodulin-dependent serine protein kinase (MAGUK family) S homeolog)
- med12.L (mediator complex subunit 12 L homeolog)
